# tRNA N2-guanine methylation

Organism: Candida parapsilosis CDC317
Source: Gene Ontology annotations
Aspect: biological process
Evidence codes: IEA electronic annotation

The process whereby a guanine in a tRNA is methylated at the N2 position of guanine.

Genes annotated directly (1):
- TRM1 (tRNA (guanine26-N2)-dimethyltransferase): acts upstream of or within, IEA

Identifier: GO:0002940
Parent terms: is a tRNA methylation
